# translesion

Organism: Homo sapiens
Source: Harmonizome dataset GeneRIF Biological Term Annotations
Set type: biological term
Association: gene-biological term associations from literature-supported statements describing functions of genes
Measurement: association by literature curation

Genes (30):
NBN TP53 POLH POLL REV1 ERCC4 PARP10 WRN ISG15 ERCC1 SPRTN POLK REV3L RAD18 BRCA1 NEIL1 UBC POLD1 UBE2B POLQ POLI PCNA VCP MAD2L2 POLE
CDKN1A HSP90AA1 POLN PRIMPOL POLB
